Relations of Homo sapiens SLC4A3 in MSigDB transcription factor motif sets, through Pathway Commons

SLC4A3 has its expression controlled by ESRRA; GATA1; GTF3A; NFE2L1; SRF.